Organism: Homo sapiens
Source: ScType database
Tissue: Thymus

Expressed markers (15):
C1QB, CD80, CXCL10, EBI3, FGD2, HCK, IL1RN, LINC00996, LYZ, MCOLN2, MMP9, P2RY13, SLAMF7, SLC24A4, TLR10

Cell type: Antigen presenting cells, Thymus
